# melanoma

Organism: Homo sapiens
Source: Harmonizome dataset HPO Gene-Disease Associations
Set type: phenotype
Association: gene-phenotype associations by mapping disease genes to disease phenotypes
Measurement: association by data aggregation

A malignant neoplasm derived from cells that are capable of forming melanin, which may occur in the skin of any part of the body, in the eye, or, rarely, in the mucous membranes of the genitalia, anus, oral cavity, or other sites. It occurs mostly in adults and may originate de novo or from a pigmented nevus or malignant lentigo. Melanomas frequently metastasize widely, and the regional lymph nodes, liver, lungs, and brain are likely to be involved. The incidence of malignant skin melanomas is rising rapidly in all parts of the world. (Stedman, 25th ed; from Rook et al., Textbook of Dermatology, 4th ed, p2445). A malignant, usually aggressive tumor composed of atypical, neoplastic melanocytes. Most often, melanomas arise in the skin (cutaneous melanomas) and include the following histologic subtypes: superficial spreading melanoma, nodular melanoma, acral lentiginous melanoma, and lentigo maligna melanoma. Cutaneous melanomas may arise from acquired or congenital melanocytic or dysplastic nevi. Melanomas may also arise in other anatomic sites including the gastrointestinal system, eye, urinary tract, and reproductive system. Melanomas frequently metastasize to lymph nodes, liver, lungs, and brain. (Experimental Factor Ontology, EFO_0000756)

Genes (31):
- POT1 (protection of telomeres 1)
- TERT (telomerase reverse transcriptase)
- MDM2 (MDM2 proto-oncogene)
- ERCC3 (ERCC excision repair 3, TFIIH core complex helicase subunit)
- SDHC (succinate dehydrogenase complex subunit C)
- CTSC (cathepsin C)
- MITF (melanocyte inducing transcription factor)
- MBTPS2 (membrane bound transcription factor peptidase, site 2)
- CHEK2 (checkpoint kinase 2)
- CDKN2A (cyclin dependent kinase inhibitor 2A)
- KLLN (killin, p53 regulated DNA replication inhibitor)
- RAF1 (Raf-1 proto-oncogene, serine/threonine kinase)
- MC1R (melanocortin 1 receptor)
- OCA2 (OCA2 melanosomal transmembrane protein)
- NRAS (NRAS proto-oncogene, GTPase)
- TP53 (tumor protein p53)
- CDKN2B (cyclin dependent kinase inhibitor 2B)
- PIK3CA (phosphatidylinositol-4,5-bisphosphate 3-kinase catalytic subunit alpha)
- DDB2 (damage specific DNA binding protein 2)
- AKT1 (AKT serine/threonine kinase 1)
- XPC (XPC complex subunit, DNA damage recognition and repair factor)
- CDKN2D (cyclin dependent kinase inhibitor 2D)
- PTPN11 (protein tyrosine phosphatase non-receptor type 11)
- BAP1 (BRCA1 associated deubiquitinase 1)
- BRAF (B-Raf proto-oncogene, serine/threonine kinase)
- POLH (DNA polymerase eta)
- SDHB (succinate dehydrogenase complex iron sulfur subunit B)
- SDHD (succinate dehydrogenase complex subunit D)
- PTEN (phosphatase and tensin homolog)
- CDK4 (cyclin dependent kinase 4)
- TRPV3 (transient receptor potential cation channel subfamily V member 3)

Link: http://compbio.charite.de/hpoweb/showterm?id=HP:0002861
